GO term: (3R)-hydroxyacyl-[acyl-carrier-protein] dehydratase activity
Species: Drosophila melanogaster
Database: Gene Ontology annotations
Description: Catalysis of the reaction: a (3R)-hydroxyacyl-[acyl-carrier-protein] = a (2E)-enoyl-[acyl-carrier-protein] + H2O.
Identifier: GO:0019171
Synonyms: 3-hydroxyacyl-[acyl-carrier protein] dehydratase activity; 3-hydroxyacyl-ACP dehydratase activity
Parent terms: is a hydro-lyase activity
Aspect: molecular function
Evidence codes: IBA biological aspect of ancestor; IEA electronic annotation

Genes annotated directly (4):
- CG14881 (uncharacterized protein): enables, IBA
- FASN1 (Fatty acid synthase 1): enables, IEA
- FASN2 (Fatty acid synthase 2): enables, IEA
- FASN3 (Fatty acid synthase 3): enables, IEA
